Disease: Autonomic Dysreflexia
Species: Homo sapiens
Database: DisGeNET, all sources
UMLS: C0238015
Class: Disease or Syndrome

Score below 0.1, mostly text-mined (7):
NGF TNF AGT ANGPT2 VPS51 MTOR REN
